Gene list: MDAMB453
Species: Homo sapiens
Database: Harmonizome dataset DepMap CRISPR Gene Dependency
Link: https://depmap.org/portal/cell_line/ACH-000910
Set type: cell line
Association: gene-cell line associations by sensitivity of cell line to gene knockdown
Measurement: relative cell proliferation

Genes (710):
CD300A, TFDP3, SLC25A11, FGFR4, CEP112, PRR29, NOXA1, KIF19, GPC3, ABCA2, UBL4A, SLC51A, CACNA1B, MAGEA8, ZFP92, TMEM86A, BCL2L10, TRPS1, SPANXB1, OTOP2, HELT, DYNLT2B, SPDEF, FADS6, CDK18,
CCDC88C, KCTD2, GJC2, COQ8A, C8G, NRARP, ZDHHC19, CRHR1, PDHA1, GNG13, NT5C, ARRDC1, RAB37, CSHL1, TMEM210, PKP3, BEGAIN, CLDN16, RREB1, ATF3, NR2F1, GPR142, CDHR5, SEC31A, NTPCR,
SLITRK3, KDM6A, KIF26A, DLAT, GRIN1, NID1, PDHB, MTARC1, SECISBP2L, TOR4A, FBXL22, PDHX, TMEM94, AK7, ANGEL1, IGSF21, CD300LF, NOX5, CYP46A1, MAGEA11, TKTL1, TPM1, GPRC5C, GARIN4, C1orf35,
PLEC, DPH7, NFIA, SLC34A3, ZBTB7B, LCN6, IRX3, PPIB, NDUFS6, MTFR1L, APBB2, NSMF, CATSPERQ, OR2G6, RHBDL1, LY6H, LCNL1, ADGRB1, C1QTNF12, FBXW5, TSNARE1, PLA2R1, KMT2C, SNX22, GOLIM4,
FUCA1, CLCN2, MELTF, PACC1, GPR68, RENBP, ITGA11, IRX5, BTBD17, TLN2, SURF1, S100A16, KLF7, ASXL1, LCN8, CIMAP1A, GATA3, CCDC81, ATP13A4, NHERF1, EID1, ANP32A, FZD2, PCGF1, KLHL30,
SIX2, FOXA1, C1RL, IRF7, LYPD2, CTAG2, PRR35, SLC16A5, PNCK, MIF4GD, RPS6KA5, SLC38A12, STRADA, PRSS38, SLC60A1, SETMAR, DPP7, C4orf46, CCDC117, MAP3K3, TMEM276, ASIC4, TNK2, ZAR1, MB21D2,
TFAP2B, CRYGB, SDK2, HID1, TMEM141, C5orf47, ASPG, PHPT1, TMEM198, LIMD2, DLEU7, OR2M5, OBSL1, TNFRSF4, OR52D1, RBM47, GRHL3, CLIC3, CASZ1, TCIRG1, ZDHHC5, SLC35D3, ACBD3, WIPI1, NAT9,
CCDC184, SLC4A3, C2CD4C, RING1, PLEKHN1, RTP1, HADH, UBXN11, ARHGAP4, KBTBD13, GOLGA7, CFAP418, RRAD, CHPF, TNFRSF14, ITFG1, PPP4R4, GBX1, D2HGDH, TNFRSF18, MOSPD1, KCTD3, ERBB3, KLHDC7A, KCTD15,
CLCN7, UQCC4, RAB39B, GRHL2, TANC1, MRGPRX3, TMED8, ATXN3, JMJD8, LCN15, KHDRBS3, MMP11, FOXH1, TAS1R2, DGKD, L1CAM, DGKZ, OBSCN, WDR53, PLEKHM2, PITPNM2, CASP7, GIPC3, PATE3, ARL8A,
RNF224, TPRG1L, HTRA1, GATD1, CD248, ADCY8, AGT, SYNDIG1, NENF, CCDC183, IDS, TLR5, LCN10, TMEM121, H2BC26, NOS3, PGGHG, CNMD, SLC39A14, SECTM1, SSH2, VWA2, CEP19, ACTN2, ISM2,
TRIM17, RAB35, GPR35, KCNU1, BRI3BP, MUC4, ARHGEF19, CCDC166, SMIM9, MKNK1, JPT1, VPS4B, ST6GAL1, TSPAN17, CLBA1, GFPT2, SCO1, PITPNM1, KDM7A, TFAP2D, CPN2, DSTYK, PHACTR2, RNPEP, ZNF652,
GSDMB, ELL3, PCNX2, CHPF2, RAX2, CDK13, TNNI1, CORO1B, COA8, ZBED4, PLPP4, FBXO2, GHSR, SHC4, ACSBG2, SLC45A2, TCAF1, TMEM87A, DIAPH1, MYEOV, KCNQ1, CAV3, OXER1, MUC20, IREB2,
UBR7, FREY1, CALY, SDHAF1, TEX22, RTN4IP1, RNF126, TFAP2A, EDN2, AVPR2, KIAA2013, PLEKHG5, CD52, PPARD, RAB40C, GSTCD, LIPT1, SLC38A10, GLTP, SPTBN5, LAT, EIF4E1B, TRPM5, QRICH2, SPPL2C,
OR2A5, MFAP3, SHBG, IGFL2, JPT2, ENTPD2, GFUS, GRIN3B, MIEN1, PNMA6A, NEU2, ATP6V0E2, RNASEH1, OMP, HTR3E, SCHIP1, S1PR4, ACAD9, MTERF4, NKX1-2, PSMB10, TEX2, PIGX, DIRAS1, CR1L,
NUAK2, PET117, GRIN2C, LRRC15, KDM4B, CCDC9B, LMNTD2, RTP2, SLITRK4, LRRC47, CHRND, DISP2, CDYL, TTLL4, VN1R2, SIMC1, ANKRD33, IL40, SLC35F3, ITPKA, CCSAP, HGH1, MAFF, CD79B, LCN12,
FBLN5, ADRA2A, ORMDL3, SLURP2, RNF223, ATOSB, PRPS1, CAPN9, GPR135, ALAD, SERP2, HPRT1, HSPG2, EPS8L2, WDR20, NEUROD2, GJD4, ZNF7, LRRC24, MPP1, PLCB2, CD5, RPUSD3, NDUFA5, DOK3,
BTBD2, ERBB2, HABP4, FUT2, FAM43A, GPIHBP1, NDUFAF7, RGS19, PLD4, KLHDC8A, RYR2, EMP2, CA7, SCARB1, OR2T29, CEP170B, CHRDL2, ASB13, HDDC2, FNDC1, HPS5, PLA2G4D, SPMIP6, NDUFB2, NDUFAF5,
MAP1A, ZNF689, MDH2, SVIL, PTAR1, HES3, MAFA, IFITM1, PDGFC, TAAR5, MARCKS, MPC2, NDUFAF6, TNP1, PARP10, FAS, CLDN11, TESMIN, KIFBP, KLLN, NLGN1, NDUFV2, RILPL2, CACNA1S, ZDHHC22,
FDX1, PCDH17, CCNI2, UNC79, GRSF1, ASB10, RBM33, ZNF410, PLEKHG4, TIGD5, SLC31A1, NTSR1, EXD3, PDGFA, CCRL2, HPCA, PRLH, PDIA2, FBXO28, SEPHS1, VIPAS39, SLC2A6, FOLH1, NBL1, SKOR1,
CA9, PGBD2, PRSS37, CYLD, LEMD2, ZBED3, PIGH, NLRX1, LRRC3C, MALSU1, NDUFA1, AVPR1B, RAB8B, PUSL1, ZDHHC24, KEAP1, VASH1, TIMMDC1, PKHD1, SAP30, REN, ZNF784, TMEM37, FBXL16, COA4,
GNB5, CRAMP1, GPRIN1, CIMIP2A, QRICH1, RAB40B, TSPAN32, B3GNT6, PRKCA, OR2A2, NCR2, DRAXIN, RHPN1, PDCD6, SLC22A23, AKT1, HEPACAM2, OR6V1, DENND3, OR6B1, ADAMTSL2, PRR7, NARS2, SLC6A20, B4GALNT4,
DVL3, SIPA1L2, XXYLT1, C8orf82, RPS6KL1, GH1, SHCBP1, PHF13, UIMC1, TREML1, AMDHD2, UBE2O, DPYSL4, MMRN2, TNC, RASD2, TJAP1, JOSD1, NDUFB11, NDUFAF4, PRDM16, ADORA1, SH3BP5L, NMNAT1, CDC42SE1,
THBS1, PLA2G2F, LAMP1, PNKD, TMEM44, NDUFA10, TP53I3, GIMAP8, XDH, SERINC4, SSR4, B3GNT1, SLC10A4, SOFU1, RXFP2, PIGY, OR10AD1, DIPK1B, APOLD1, DLD, LAMP3, MED13, CD300C, PHF21B, SLC36A4,
CHRM4, TTYH2, STMN3, NDUFC1, CYP2U1, OR2T2, TULP2, CRYGC, RNF123, SDC1, SLC25A22, DVL1, RERE, PLEKHM1, GLIS2, CCDC51, PC, LRIT1, SMIM29, LAMA5, C2CD4A, ACTA1, ESRP2, FOXRED1, CARS2,
PCGF3, PITRM1, FAAP20, FBXL6, CALML4, ANO2, PPARGC1B, COX10, MRPL51, NKAIN4, ZDBF2, MBD3, EXOC3L4, PCSK1, RASSF5, OGFR, GALNT9, COA6, PIGZ, STUM, PLEKHS1, SLC39A4, SPINK7, ETV7, ZFPM1,
TYRO3, DNAI2, PARK7, DYNLT3, ANKDD1A, COMMD5, MAMDC4, NUDCD2, CHRFAM7A, FAM47B, ATG16L2, CSH2, TRAF7, WDSUB1, GATAD2B, KIAA1191, METTL25, CACFD1, CCDC92, ZFAND2B, FNDC11, IRGM, PACS2, HMBS, IFT80,
RASGEF1C, PEF1, NDUFAF3, EHHADH, TMEM132D, RASL12, C1orf159, IMPA2, CD164, PTPRN, TRAM1L1, OR51Q1, ARHGEF38, GPATCH3, TMEM52B, ZNF696, PLBD2, FAM110A, CSMD3, TMEM250, CEBPA, USP50, ATP2B4, SH3PXD2B, GRK5,
ABCB10, STPG3, UQCR10, CCR9, FAM131C, BPNT1, CHKA, GABRA5, WBP1L, ARRB1, PLA2G4F, PSMD9, SFRP2, TMEM81, FANCD2OS, IBA57, BOD1L1, HARS2, TREM2, MTRF1L, COX18, PNMA5, SLC29A2, MOG, MTRR,
MFAP5, CHD5, NUCB1, PDE10A, RAB29, DGAT1, RBM34, ZNF470, PIK3C2B, COX4I1
